# mmu-miR-7065-3p

Organism: Mus musculus
Source: DIANA-TarBase v9

Targets supported by HITS-CLIP (5):
St8sia1, Gabpb2, Rab5c, Socs2, Spart
